# PD230539

Organism: Homo sapiens
Source: Probes & Drugs

Targets (8):
- FTL (ferritin light chain): biochemical pActivity 5.0
- MAPT (microtubule associated protein tau): biochemical pActivity 4.5
- NFKB1 (nuclear factor kappa B subunit 1): biochemical pActivity 6.72
- NFKB2 (nuclear factor kappa B subunit 2): biochemical pActivity 6.72
- NPC1 (NPC intracellular cholesterol transporter 1): biochemical pActivity 5.7
- POLB (DNA polymerase beta): biochemical pActivity 4.55
- RELA (RELA proto-oncogene, NF-kB subunit): biochemical pActivity 6.72
- SMN1 (survival of motor neuron 1, telomeric): biochemical pActivity 5.8
